# negative regulation of hormone biosynthetic process

Organism: Drosophila melanogaster
Source: Gene Ontology annotations
Aspect: biological process
Evidence codes: IMP mutant phenotype

Any process that stops, prevents, or reduces the frequency, rate or extent of the chemical reactions and pathways resulting in the formation of hormones.

Genes annotated directly (1):
- Cbl (Cbl proto-oncogene): involved in, IMP PMID:22778134

Further genes annotated to more specific terms (3):
- Mip (Myoinhibiting peptide precursor)
- AstC (Allatostatin C)
- AstA (Allatostatin A)

Identifier: GO:0032353
Synonyms: down regulation of hormone biosynthetic process; down-regulation of hormone biosynthetic process; downregulation of hormone biosynthetic process
Parent terms: is a negative regulation of biosynthetic process; is a negative regulation of hormone metabolic process; is a regulation of hormone biosynthetic process
Regulates: negatively regulates hormone biosynthetic process
Child terms with annotated genes: negative regulation of juvenile hormone biosynthetic process (3)
